Organism: Homo sapiens
Source: Gene Ontology annotations
Aspect: biological process
Evidence codes: IBA biological aspect of ancestor; IDA direct assay

Genes annotated directly (3):
- TOP2A (DNA topoisomerase II alpha): involved in, IBA
- TOP2B (DNA topoisomerase II beta): involved in, IBA
- LATS1 (large tumor suppressor kinase 1): involved in, IDA PMID:15122335

Further genes annotated to more specific terms (144):
- AAAS (aladin WD repeat nucleoporin)
- ABRAXAS1 (abraxas 1, BRCA1 A complex subunit)
- ABRAXAS2 (abraxas 2, BRISC complex subunit)
- AKAP8 (A-kinase anchoring protein 8)
- AKAP8L (A-kinase anchoring protein 8 like)
- ANKRD53 (ankyrin repeat domain 53)
- ARHGEF10 (Rho guanine nucleotide exchange factor 10)
- AURKB (aurora kinase B)
- AURKC (aurora kinase C)
- BCCIP (BRCA2 and CDKN1A interacting protein)
- BECN1 (beclin 1)
- BIRC5 (baculoviral IAP repeat containing 5)
- BOD1 (biorientation of chromosomes in cell division 1)
- CCDC61 (coiled-coil domain containing 61)
- CCDC66 (coiled-coil domain containing 66)
- CCNB1 (cyclin B1)
- CDC23 (cell division cycle 23)
- CDCA8 (cell division cycle associated 8)
- CDT1 (chromatin licensing and DNA replication factor 1)
- CENPA (centromere protein A)
- CENPC (centromere protein C)
- CENPE (centromere protein E)
- CENPI (centromere protein I)
- CEP192 (centrosomal protein 192)
- CHAMP1 (chromosome alignment maintaining phosphoprotein 1)
- CHEK2 (checkpoint kinase 2)
- CHMP1A (charged multivesicular body protein 1A)
- CHMP1B (charged multivesicular body protein 1B)
- CHMP2A (charged multivesicular body protein 2A)
- CHMP2B (charged multivesicular body protein 2B)
- CHMP3 (charged multivesicular body protein 3)
- CHMP4A (charged multivesicular body protein 4A)
- CHMP4B (charged multivesicular body protein 4B)
- CHMP4BP1 (charged multivesicular body protein 4B pseudogene 1)
- CHMP4C (charged multivesicular body protein 4C)
- CHMP5 (charged multivesicular body protein 5)
- CHMP6 (charged multivesicular body protein 6)
- CHMP7 (charged multivesicular body protein 7)
- CLASP1 (cytoplasmic linker associated protein 1)
- CLASP2 (cytoplasmic linker associated protein 2)
- CUL3 (cullin 3)
- DCTN2 (dynactin subunit 2)
- DIS3L2 (DIS3 like 3'-5' exoribonuclease 2)
- DLGAP5 (DLG associated protein 5)
- EML3 (EMAP like 3)
- EML4 (EMAP like 4)
- ESPL1 (extra spindle pole bodies like 1, separase)
- FLNA (filamin A)
- GOLGA2 (golgin A2)
- H3-3A (H3.3 histone A)
- H3-5 (H3.5 histone)
- H3-7 (H3.7 histone (putative))
- H3Y1 (H3.Y histone 1)
- H3Y2 (H3.Y histone 2)
- INCENP (inner centromere protein)
- INO80 (INO80 complex ATPase subunit)
- KANSL1 (KAT8 regulatory NSL complex subunit 1)
- KANSL3 (KAT8 regulatory NSL complex subunit 3)
- KATNB1 (katanin regulatory subunit B1)
- KIF11 (kinesin family member 11)
- KIF14 (kinesin family member 14)
- KIF15 (kinesin family member 15)
- KIF18A (kinesin family member 18A)
- KIF18B (kinesin family member 18B)
- KIF22 (kinesin family member 22)
- KIF23 (kinesin family member 23)
- KIF25 (kinesin family member 25)
- KIF2A (kinesin family member 2A)
- KIF2C (kinesin family member 2C)
- KIF3B (kinesin family member 3B)
- KIF4A (kinesin family member 4A)
- KIF4B (kinesin family member 4B)
- KIFC1 (kinesin family member C1)
- KLHL22 (kelch like family member 22)
- KMT5A (lysine methyltransferase 5A)
- KNL1 (kinetochore scaffold 1)
- KNSTRN (kinetochore localized astrin (SPAG5) binding protein)
- KNTC1 (kinetochore associated 1)
- KPNB1 (karyopherin subunit beta 1)
- LSM14A (LSM14A mRNA processing body assembly factor)
- MAD1L1 (mitotic arrest deficient 1 like 1)
- MAP10 (microtubule associated protein 10)
- MAP9 (microtubule associated protein 9)
- MAPRE1 (microtubule associated protein RP/EB family member 1)
- MIS12 (MIS12 kinetochore complex component)
- MISP (mitotic spindle positioning)
- MZT1 (mitotic spindle organizing protein 1)
- NCAPD2 (non-SMC condensin I complex subunit D2)
- NCAPD3 (non-SMC condensin II complex subunit D3)
- NCAPG (non-SMC condensin I complex subunit G)
- NCAPG2 (non-SMC condensin II complex subunit G2)
- NCAPH (non-SMC condensin I complex subunit H)
- NCAPH2 (non-SMC condensin II complex subunit H2)
- NDC80 (NDC80 kinetochore complex component)
- NIPBL (NIPBL cohesin loading factor)
- NSL1 (NSL1 component of MIS12 kinetochore complex)
- NUDC (nuclear distribution C, dynein complex regulator)
- NUF2 (NUF2 component of NDC80 kinetochore complex)
- NUP62 (nucleoporin 62)
- NUSAP1 (nucleolar and spindle associated protein 1)
- PHF13 (PHD finger protein 13)
- PIBF1 (progesterone immunomodulatory binding factor 1)
- PINX1 (PIN2 (TERF1) interacting telomerase inhibitor 1)
- PLK1 (polo like kinase 1)
- PPP1CC (protein phosphatase 1 catalytic subunit gamma)
- PRC1 (protein regulator of cytokinesis 1)
- PRICKLE1 (prickle planar cell polarity protein 1)
- PSRC1 (proline and serine rich coiled-coil 1)
- RAB11A (RAB11A, member RAS oncogene family)
- RACGAP1 (Rac GTPase activating protein 1)
- RAN (RAN, member RAS oncogene family)
- RANGRF (RAN guanine nucleotide release factor)
- RB1 (RB transcriptional corepressor 1)
- RHOA (ras homolog family member A)
- RMDN1 (regulator of microtubule dynamics 1)
- RRS1 (regulator of ribosome synthesis 1)
- SEH1L (SEH1 like nucleoporin)
- SKA1 (spindle and kinetochore associated complex subunit 1)
- SKA2 (spindle and kinetochore associated complex subunit 2)
- SKA3 (spindle and kinetochore associated complex subunit 3)
- SMC1A (structural maintenance of chromosomes 1A)
- SMC2 (structural maintenance of chromosomes 2)
- SMC3 (structural maintenance of chromosomes 3)
- SMC4 (structural maintenance of chromosomes 4)
- SPAG5 (sperm associated antigen 5)
- SPDL1 (spindle apparatus coiled-coil protein 1)
- SPICE1 (spindle and centriole associated protein 1)
- STAG1 (STAG1 cohesin complex component)
- STAG2 (STAG2 cohesin complex component)
- TENT4A (terminal nucleotidyltransferase 4A)
- TEX14 (testis expressed 14, intercellular bridge forming factor)
- TPX2 (TPX2 microtubule nucleation factor)
- TTK (TTK protein kinase)
- TTN (titin)
- TUBG1 (tubulin gamma 1)
- TUBG2 (tubulin gamma 2)
- UHRF1 (ubiquitin like with PHD and ring finger domains 1)
- VPS4A (vacuolar protein sorting 4 homolog A)
- VPS4B (vacuolar protein sorting 4 homolog B)
- WAPL (WAPL cohesin release factor)
- WRAP73 (WD repeat containing, antisense to TP73)
- ZNF207 (zinc finger protein 207)
- ZW10 (zw10 kinetochore protein)
- ZWINT (ZW10 interacting kinetochore protein)

GO term: sister chromatid segregation
The cell cycle process in which sister chromatids are organized and then physically separated and apportioned to two or more sets.
Identifier: GO:0000819
Parent terms: is a chromosome organization; is a nuclear chromosome segregation
Child terms with annotated genes: mitotic sister chromatid segregation (143); sister chromatid biorientation (4)
